microRNA set: U1 snRNP binding
Species: Homo sapiens
Database: miEAA, miRPathDB GO Molecular function mature

microRNAs (1):
hsa-miR-4743-5p
